# NDH-1 iModulon

Organism: Acinetobacter baumannii AB5075
Source: iModulonDB, dataset precise139
Method: independent component analysis of an RNA expression compendium
Expression variance explained: 1.52%

Member genes:
- cyoC (ABUW_1551): cytochrome O ubiquinol oxidase, subunit III [Energy production and conversion]
- nuoN (ABUW_3165): NADH dehydrogenase I chain N [Energy production and conversion]
- nuoM (ABUW_3166): NADH dehydrogenase I chain M membrane subunit [Energy production and conversion]
- nuoL (ABUW_3167): NADH dehydrogenase I chain L [Energy production and conversion]
- nuoK (ABUW_3168): NADH dehydrogenase I chain K [Energy production and conversion]
- nuoJ (ABUW_3169): NADH dehydrogenase I chain J [Energy production and conversion]
- nuoI (ABUW_3170): NADH dehydrogenase I chain I 2Fe-2S ferredoxin-related [Energy production and conversion]
- nuoH (ABUW_3171): NADH dehydrogenase I chain H [Energy production and conversion]
- nuoG (ABUW_3172): NADH dehydrogenase I chain G [Energy production and conversion]

Function: NADPH dehyrogenase I operon
Category: Energy metabolism
